Structure: primary trophoblast giant cell
Species: Mus musculus
Database: Alliance of Genome Resources curated wild-type expression
Identifier: EMAPA:16066
Synonyms: primary trophoblastic giant cell
Parent terms: is a trophoblast giant cell; part of mural trophectoderm
Aspect: anatomical structure

Genes expressed here (46):
- Vegfa (vascular endothelial growth factor A): (TS13, RNA in situ) PMID:7647376; (TS12, RNA in situ) PMID:9401819; 3 more
- Sdc1 (syndecan 1): (TS09, immunohistochemistry) PMID:1765004; (TS11, immunohistochemistry) PMID:1765004
- Ada (adenosine deaminase): (TS11, immunohistochemistry) PMID:9272950
- Ahnak (AHNAK nucleoprotein): (TS11, immunohistochemistry) PMID:14516657
- Plau (plasminogen activator, urokinase): (TS09, RNA in situ) PMID:8798151; (TS11, RNA in situ) PMID:8798151
- Prl3d1 (prolactin family 3, subfamily d, member 1): (TS15, RNA in situ) PMID:26498204; (TS15, RNA in situ) PMID:25446274; 5 more
- Nxf7 (nuclear RNA export factor 7): (TS11, RNA in situ) PMID:23675524
- Ctsb (cathepsin B): (TS13, northern) PMID:10633857; (TS13, western) PMID:10633857; 2 more
- Tead3 (TEA domain family member 3): (TS09, RNA in situ) PMID:9671946; (TS11, RNA in situ) PMID:9671946
- Oprd1 (opioid receptor, delta 1): (TS15, RNA in situ) PMID:9746745
- Gata2 (GATA binding protein 2): (TS10, RNA in situ) PMID:9028937; (TS12, RNA in situ) PMID:9028937; 1 more
- Hopx (HOP homeobox): (TS15, RNA in situ) PMID:17576768
- Tfap2c (transcription factor AP-2, gamma): (TS08, immunohistochemistry) PMID:20404091; (TS09, immunohistochemistry) PMID:20404091; 3 more
- Hand1 (heart and neural crest derivatives expressed 1): (TS10, RNA in situ) PMID:7671815; (TS11, RNA in situ) PMID:7671815
- Ccne1 (cyclin E1): (TS11, immunohistochemistry) PMID:10500095
- Crip2 (cysteine rich protein 2): (TS12, RNA in situ) PMID:12128222
- Cul3 (cullin 3): (TS11, immunohistochemistry) PMID:10500095
- Pfpl (pore forming protein-like): (TS11, RNA in situ) PMID:10885754
- Pomc (pro-opiomelanocortin-alpha): (TS15, RNA in situ) PMID:9746745
- H19 (H19, imprinted maternally expressed transcript): (TS12, RNA in situ) PMID:8575319; (TS11, RNA in situ) PMID:8026341; 1 more
- Ctsd (cathepsin D): (TS13, northern) PMID:10633857; (TS11, immunohistochemistry) PMID:10633857; 1 more
- Mmp9 (matrix metallopeptidase 9): (TS11, RNA in situ) PMID:7743917
- Pgf (placental growth factor): (TS12, RNA in situ) PMID:9401819; (TS14, RNA in situ) PMID:9401819
- Adm (adrenomedullin): (TS11, RNA in situ) PMID:9808778; (TS11, immunohistochemistry) PMID:9808778
- Lrp1 (low density lipoprotein receptor-related protein 1): (TS11, immunohistochemistry) PMID:1423604
- Cts7 (cathepsin 7): (TS11, RNA in situ) PMID:10885754
- Ceacam9 (CEA cell adhesion molecule 9): (TS09, RNA in situ) PMID:12482980
- Wnt5a (WNT family member 5A): (TS09, RNA in situ) PMID:2279700
- Ctsl (cathepsin L): (TS11, immunohistochemistry) PMID:10633857; (TS13, western) PMID:10633857; 1 more
- Ascl2 (achaete-scute family bHLH transcription factor 2): (TS11, RNA in situ) PMID:8582267
- Ezh2 (enhancer of zeste 2 polycomb repressive complex 2 subunit): (TS11, RNA in situ) PMID:8861097
- Limk1 (LIM domain kinase 1): (TS09, RNA in situ) PMID:8541208
- Igf2 (insulin-like growth factor 2): (TS10, RNA in situ) PMID:1964408
- Gata3 (GATA binding protein 3): (TS12, RNA in situ) PMID:7956841
- Ext1 (exostosin glycosyltransferase 1): (TS11, RNA in situ) PMID:10926768; (TS09, RNA in situ) PMID:10926768
- Csf1r (colony stimulating factor 1 receptor): (TS09, RNA in situ) PMID:10438963
- Grn (granulin): (TS11, RNA in situ) PMID:12889069
- Psg18 (pregnancy specific beta-1-glycoprotein 18): (TS09, RNA in situ) PMID:12482980
- Cts8 (cathepsin 8): (TS11, RNA in situ) PMID:10885754
- Nek6 (NIMA (never in mitosis gene a)-related expressed kinase 6): (TS10, RNA in situ) PMID:11744387
- Uchl1 (ubiquitin carboxy-terminal hydrolase L1): (TS09, immunohistochemistry) PMID:14562616
- Ifitm3 (interferon induced transmembrane protein 3): (TS12, immunohistochemistry) PMID:23639725
- Slc7a5 (solute carrier family 7 (cationic amino acid transporter, y+ system), member 5): (TS11, RNA in situ) PMID:19193433; (TS11, RT-PCR) PMID:19193433; 1 more
- Sgpl1 (sphingosine phosphate lyase 1): (TS12, immunohistochemistry) PMID:23041657
- Rybp (RING1 and YY1 binding protein): (TS08, immunohistochemistry) PMID:16055728; (TS09, immunohistochemistry) PMID:16055728
- Adamts9 (ADAM metallopeptidase with thrombospondin type 1 motif 9): (TS11, RNA in situ) PMID:15939373
